# Progressive inspiratory stridor

Organism: Homo sapiens
Source: Human Phenotype Ontology gene annotations

Genes with this phenotype in their diseases (1):
- SLC52A3 (solute carrier family 52 member 3): progressive bulbar palsy (OMIM:211500)

Identifier: HP:0005951
Parent terms: is a Inspiratory stridor
